# Ginkgolide C

Organism: Homo sapiens
Source: DSigDB
Evidence: PubChem bioassay activity

Targets (1):
- DRD2 (dopamine receptor D2)
